Organism: Mus musculus
Source: Gene Ontology annotations
Aspect: biological process
Evidence codes: IBA biological aspect of ancestor; ISO sequence orthology

Genes annotated directly (1):
- Svip (small VCP/p97-interacting protein): involved in, IBA; ISO

GO term: negative regulation of VCP-NPL4-UFD1 AAA ATPase complex assembly
Any process that stops, prevents or reduces the frequency, rate or extent of VCP-NPL4-UFD1 AAA ATPase complex assembly.
Identifier: GO:1904240
Synonyms: down regulation of p97-Ufd1-Npl4 complex assembly; down regulation of p97-Ufd1-Npl4 complex formation; down regulation of VCP-NPL4-UFD1 AAA ATPase complex assembly; down regulation of VCP-NPL4-UFD1 AAA ATPase complex formation; down-regulation of p97-Ufd1-Npl4 complex assembly; down-regulation of p97-Ufd1-Npl4 complex formation
Parent terms: is a negative regulation of protein-containing complex assembly; is a regulation of VCP-NPL4-UFD1 AAA ATPase complex assembly
Regulates: negatively regulates VCP-NPL4-UFD1 AAA ATPase complex assembly
